Gene list: MP_PROLONGED_PQ_INTERVAL
Species: Mus musculus
Database: MSigDB 2026.2.Mm, Mammalian Phenotype Ontology
Description: increase in the length of time between the beginning of atrial depolarization and the end of atrial repolarization (or recovery), measured by the interval from the beginning of the P wave to the end of the Q wave
Exact source: MP:0011953

Members (10):
- Rex1bd (required for excision 1-B domain containing)
- Cacna1g (calcium channel, voltage-dependent, T type, alpha 1G subunit)
- Scarb1 (scavenger receptor class B, member 1)
- Cap2 (cyclase associated actin cytoskeleton regulatory protein 2)
- Nkx2-5 (NK2 homeobox 5)
- Kctd19 (potassium channel tetramerisation domain containing 19)
- Scn5a (sodium channel, voltage-gated, type V, alpha)
- Tbx5 (T-box 5)
- Hyls1 (HYLS1, centriolar and ciliogenesis associated)
- Gja5 (gap junction protein, alpha 5)
